Relations of Homo sapiens NDUFA9 in MSigDB transcription factor motif sets, through Pathway Commons

NDUFA9 has its expression controlled by CBFA2T2; CBFA2T3; RUNX1.